Disease: brain small vessel disease 1 with or without ocular anomalies
Species: Homo sapiens
Database: GenCC gene-disease validity submissions
Identifier: MONDO:0008289

Genes (2):
- COL4A1 (collagen type IV alpha 1 chain): moderate (autosomal dominant, Ambry Genetics); strong (autosomal dominant, Genomics England PanelApp); supportive (autosomal dominant, Orphanet) PMID:23065703; definitive (autosomal dominant, G2P) PMID:15905400 PMID:16107487
- COL4A2 (collagen type IV alpha 2 chain): supportive (autosomal dominant, Orphanet) PMID:24390199 PMID:36324412
